negative regulation of fibroblast growth factor production (GO:0090272)
Mus musculus, miEAA, GO Annotations indirect mature

microRNAs (18):
- mmu-miR-344e-3p
- mmu-miR-344d-3p
- mmu-miR-142a-5p
- mmu-miR-340-5p
- mmu-miR-369-3p
- mmu-miR-214-3p
- mmu-miR-5110
- mmu-miR-690
- mmu-miR-1192
- mmu-miR-374b-5p
- mmu-miR-410-3p
- mmu-miR-680
- mmu-miR-140-5p
- mmu-miR-24-3p
- mmu-miR-541-5p
- mmu-miR-154-5p
- mmu-miR-761
- mmu-miR-495-3p
